# brain ventricular layer (part 2 of 2)

Organism: Mus musculus
Source: Alliance of Genome Resources curated wild-type expression
Aspect: anatomical structure
Further genes annotated only to more specific terms: 3034

Genes expressed here, continued:
- Nr2f6: (TS21, RNA in situ) PMID:15618518
- Nr4a2: (TS21, RNA in situ) PMID:15618518
- Nr4a3 (nuclear receptor subfamily 4, group A, member 3): (TS21, RNA in situ) PMID:15618518; (TS27, RNA in situ) PMID:15618518
- Nr6a1: (TS21, RNA in situ) PMID:15618518
- Nrp2: (TS23, RNA in situ) PMID:20006658; (TS26, RNA in situ) PMID:20006658; 1 more
- Ntn1: (TS20, RNA in situ) PMID:10381568; (TS23, RNA in situ) PMID:10381568
- Ntrk2: (TS20, RNA in situ) PMID:31351040
- Nucleolin: (TS21, RNA in situ) PMID:16033648
- Nudt21: (TS21, RNA in situ) PMID:16033648
- Nup88: (TS21, RNA in situ) PMID:16033648
- Nup98: (TS21, RNA in situ) PMID:16033648
- Nwd1: (TS21, RNA in situ) PMID:30004576
- Nxf1: (TS21, RNA in situ) PMID:16033648
- Nxf2: (TS21, RNA in situ) PMID:16033648
- Nxf7: (TS21, RNA in situ) PMID:16033648
- Nxt1: (TS21, RNA in situ) PMID:16033648
- Oga: (TS24, RNA in situ) PMID:15226823
- Olig1: (TS27, RNA in situ) PMID:15618518; (TS21, RNA in situ) PMID:15618518
- Olig2: (TS27, RNA in situ) PMID:15618518; (TS21, RNA in situ) PMID:15618518
- Onecut1 (one cut domain, family member 1): (TS21, RNA in situ) PMID:15618518
- Osr1: (TS27, RNA in situ) PMID:15618518
- Osr2: (TS27, RNA in situ) PMID:15618518
- Ostf1: (TS28, knock-in reporter) PMID:28936620
- Otx2: (TS27, RNA in situ) PMID:15618518; (TS21, RNA in situ) PMID:15618518
- Pabpc1: (TS21, RNA in situ) PMID:16033648
- Pabpc2 (poly(A) binding protein, cytoplasmic 2): (TS21, RNA in situ) PMID:16033648
- Pabpc4: (TS21, RNA in situ) PMID:16033648
- Pabpc5: (TS21, RNA in situ) PMID:16033648
- Pabpc6: (TS21, RNA in situ) PMID:16033648
- Pabpn1: (TS21, RNA in situ) PMID:16033648
- Pard3: (TS22, immunohistochemistry) PMID:25788872
- Patz1: (TS21, RNA in situ) PMID:15618518; (TS20, RNA in situ) PMID:22886576
- Pax1: (TS21, RNA in situ) PMID:15618518
- Pax3: (TS21, RNA in situ) PMID:15618518; (TS27, RNA in situ) PMID:15618518; 1 more
- Pax4: (TS21, RNA in situ) PMID:15618518
- Pax6: (TS21, RNA in situ) PMID:15618518; (TS27, RNA in situ) PMID:15618518
- Pax7: (TS21, RNA in situ) PMID:15618518
- Pbx1: (TS21, RNA in situ) PMID:15618518; (TS27, RNA in situ) PMID:15618518
- Pbx3: (TS27, RNA in situ) PMID:15618518
- Pcbp2: (TS21, RNA in situ) PMID:16033648
- Pcbp3: (TS21, RNA in situ) PMID:16033648
- Pcbp4: (TS21, RNA in situ) PMID:16033648
- Pcdh19: (TS17, knock-in reporter) PMID:29301106
- Pdcd11: (TS21, RNA in situ) PMID:16033648
- Pdlim3: (TS27, RNA in situ) PMID:15618518; (TS21, RNA in situ) PMID:15618518
- Pdlim4: (TS27, RNA in situ) PMID:15618518; (TS21, RNA in situ) PMID:15618518
- Peg3: (TS21, RNA in situ) PMID:15618518
- Per1: (TS21, RNA in situ) PMID:15618518
- Per2: (TS21, RNA in situ) PMID:15618518
- Pgam1: (TS22, RNA in situ) PMID:17626619
- Phf10: (TS27, RNA in situ) PMID:15618518; (TS21, RNA in situ) PMID:15618518
- Phf21a: (TS21, RNA in situ) PMID:15618518
- Phf21b: (TS27, RNA in situ) PMID:15618518; (TS21, RNA in situ) PMID:15618518
- Phip: (TS21, RNA in situ) PMID:15618518
- Phox2a: (TS27, RNA in situ) PMID:15618518; (TS21, RNA in situ) PMID:15618518
- Phtf1: (TS21, RNA in situ) PMID:15618518
- Pias3: (TS21, RNA in situ) PMID:15618518
- Pik3r5: (TS28, RNA in situ) PMID:15226823
- Pim2: (TS25, RNA in situ) PMID:10713710
- Pim3: (TS25, RNA in situ) PMID:10713710
- Pinx1: (TS21, RNA in situ) PMID:16033648
- Pip4k2b: (TS23, RNA in situ) PMID:15018809; (TS26, RNA in situ) PMID:15018809
- Pip5k1c: (TS26, RNA in situ) PMID:15018809; (TS23, RNA in situ) PMID:15018809
- Pitpnc1: (TS23, RNA in situ) PMID:12562526; (TS26, RNA in situ) PMID:12562526
- Pitrm1: (TS17, RNA in situ) PMID:19877269; (TS20, RNA in situ) PMID:19877269; 2 more
- Piwil2: (TS21, RNA in situ) PMID:16033648
- Pja1: (TS21, RNA in situ) PMID:15618518
- Pkd1: (TS25, RNA in situ) PMID:10213389
- Pkm: (TS22, RNA in situ) PMID:17626619
- Pknox1 (Pbx/knotted 1 homeobox): (TS21, RNA in situ) PMID:15618518
- Plagl1: (TS27, RNA in situ) PMID:11578877; (TS28, RNA in situ) PMID:11578877
- Plxnb1: (TS21, RNA in situ) PMID:14534257; (TS18, RNA in situ) PMID:14534257
- Pmm1 (phosphomannomutase 1): (TS23, immunohistochemistry) PMID:16115222; (TS21, immunohistochemistry) PMID:16115222; 1 more
- Pmm2: (TS25, immunohistochemistry) PMID:16115222; (TS23, immunohistochemistry) PMID:16115222; 1 more
- Pms1 (PMS1 homolog 1, mismatch repair system component): (TS21, RNA in situ) PMID:15618518
- Pnck: (TS21, RNA in situ) PMID:17056143; (TS23, RNA in situ) PMID:17056143
- Pno1: (TS21, RNA in situ) PMID:16033648
- Pnpt1: (TS21, RNA in situ) PMID:16033648
- Pole3: (TS21, RNA in situ) PMID:15618518; (TS27, RNA in situ) PMID:15618518
- Polr1b: (TS21, RNA in situ) PMID:16033648
- Pou3f2: (TS27, RNA in situ) PMID:15618518; (TS21, RNA in situ) PMID:15618518
- Pou3f3: (TS21, RNA in situ) PMID:15618518
- Pou3f4: (TS21, RNA in situ) PMID:15618518
- Pou5f2: (TS21, RNA in situ) PMID:15618518
- Pou6f1: (TS21, RNA in situ) PMID:15618518
- Ppargc1a: (TS21, RNA in situ) PMID:16033648
- Ppargc1b: (TS21, RNA in situ) PMID:16033648
- Ppie: (TS21, RNA in situ) PMID:16033648
- Ppil4: (TS21, RNA in situ) PMID:16033648
- Ppp1r14b: (TS21, RNA in situ) PMID:15618518
- Ppp2r5a: (TS28, RNA in situ) PMID:15226823; (TS24, RNA in situ) PMID:15226823
- Pprc1: (TS21, RNA in situ) PMID:16033648
- Prdm16: (TS21, RNA in situ) PMID:15618518
- Prdx5: (TS21, RNA in situ) PMID:15618518
- Preb: (TS27, RNA in situ) PMID:15618518; (TS21, RNA in situ) PMID:15618518
- Prickle3: (TS21, RNA in situ) PMID:15618518
- Prkra (protein kinase, interferon inducible double stranded RNA dependent activator): (TS21, RNA in situ) PMID:16033648
- Prmt1: (TS21, RNA in situ) PMID:16033648
- Prmt3: (TS21, RNA in situ) PMID:16033648
- Prmt6: (TS21, RNA in situ) PMID:16033648
- Prom1: (TS27, knock-in reporter) PMID:19718438; (TS22, knock-in reporter) PMID:19718438; 1 more
- Prpf18: (TS21, RNA in situ) PMID:16033648
- Prpf3: (TS21, RNA in situ) PMID:16033648
- Prpf6 (pre-mRNA splicing factor 6): (TS21, RNA in situ) PMID:16033648
- Prpf8: (TS21, RNA in situ) PMID:16033648
- Pspc1: (TS21, RNA in situ) PMID:16033648
- Ptbp1: (TS21, RNA in situ) PMID:16033648; (TS28, RNA in situ) PMID:11231079
- Ptbp2: (TS21, RNA in situ) PMID:16033648; (TS28, RNA in situ) PMID:11231079
- Ptbp3: (TS21, RNA in situ) PMID:16033648
- Ptcd1: (TS21, RNA in situ) PMID:16033648
- Ptcd2: (TS21, RNA in situ) PMID:16033648
- Ptch1: (TS21, RNA in situ) PMID:8595881
- Ptk2: (TS27, immunohistochemistry) PMID:25788872
- Ptn: (TS20, RNA in situ) PMID:19833155
- Ptprz1: (TS26, RNA in situ) PMID:8387522
- Pum1: (TS21, RNA in situ) PMID:16033648
- Qki: (TS21, RNA in situ) PMID:16033648
- Raly: (TS21, RNA in situ) PMID:16033648
- Ran: (TS19, RNA in situ) PMID:11900983
- Ranbp3: (TS21, RNA in situ) PMID:16033648
- Rangap1: (TS23, RNA in situ) PMID:21267068
- Rb1: (TS17, RNA in situ) PMID:9150384
- Rbfox3 (RNA binding protein, fox-1 homolog (C. elegans) 3): (TS21, RNA in situ) PMID:16033648
- Rbl1: (TS22, RNA in situ) PMID:9150384; (TS17, RNA in situ) PMID:9150384
- Rbm10: (TS21, RNA in situ) PMID:16033648
- Rbm11: (TS21, RNA in situ) PMID:16033648
- Rbm12: (TS21, RNA in situ) PMID:16033648
- Rbm12b1: (TS21, RNA in situ) PMID:16033648
- Rbm14: (TS21, RNA in situ) PMID:16033648
- Rbm15: (TS21, RNA in situ) PMID:16033648
- Rbm15b: (TS21, RNA in situ) PMID:16033648
- Rbm18: (TS21, RNA in situ) PMID:16033648
- Rbm19: (TS21, RNA in situ) PMID:16033648
- Rbm22: (TS21, RNA in situ) PMID:16033648
- Rbm25 (RNA binding motif protein 25): (TS21, RNA in situ) PMID:16033648
- Rbm28: (TS21, RNA in situ) PMID:16033648
- Rbm3: (TS21, RNA in situ) PMID:16033648
- Rbm38: (TS21, RNA in situ) PMID:16033648
- Rbm39: (TS21, RNA in situ) PMID:16033648
- Rbm4: (TS21, RNA in situ) PMID:16033648
- Rbm41: (TS21, RNA in situ) PMID:16033648
- Rbm43: (TS21, RNA in situ) PMID:16033648
- Rbm45: (TS21, RNA in situ) PMID:16033648
- Rbm5: (TS21, RNA in situ) PMID:16033648
- Rbm8a (RNA binding motif protein 8a): (TS21, RNA in situ) PMID:16033648
- Rbms2: (TS21, RNA in situ) PMID:16033648
- Rbmx: (TS21, RNA in situ) PMID:16033648
- Rbmxl1: (TS21, RNA in situ) PMID:16033648
- Rbmxl2: (TS21, RNA in situ) PMID:16033648
- Rbmy: (TS21, RNA in situ) PMID:16033648
- Rbpms: (TS21, RNA in situ) PMID:16033648
- Rdm1: (TS21, RNA in situ) PMID:16033648
- Rere: (TS27, RNA in situ) PMID:15618518; (TS21, RNA in situ) PMID:15618518
- Rest: (TS21, RNA in situ) PMID:34542211; (TS21, RNA in situ) PMID:7871435
- Ret (ret proto-oncogene): (TS21, RNA in situ) PMID:15618518
- Rexo5: (TS21, RNA in situ) PMID:16033648
- Rfc1: (TS21, RNA in situ) PMID:15618518; (TS27, RNA in situ) PMID:15618518
- Rfx1: (TS21, RNA in situ) PMID:15618518; (TS27, RNA in situ) PMID:15618518
- Rfx3: (TS27, RNA in situ) PMID:15618518; (TS21, RNA in situ) PMID:15618518
- Rfx4: (TS21, RNA in situ) PMID:15618518; (TS27, RNA in situ) PMID:15618518
- Rgma: (TS17, RNA in situ) PMID:14678836
- Rn7sk: (TS21, RNA in situ) PMID:16033648
- Rnf11: (TS21, RNA in situ) PMID:15618518
- Rnf166: (TS24, RNA in situ) PMID:33130818; (TS26, RNA in situ) PMID:33130818
- Rnf19a: (TS27, RNA in situ) PMID:15618518
- Rnf4 (ring finger protein 4): (TS27, RNA in situ) PMID:15618518
- Rnpep: (TS21, RNA in situ) PMID:16033648
- Rnps1: (TS21, RNA in situ) PMID:16033648
- Rorc: (TS21, RNA in situ) PMID:15618518
- Rpl5: (TS21, RNA in situ) PMID:16033648
- Rps6kb1: (TS28, RNA in situ) PMID:15226823
- Rsf1: (TS21, RNA in situ) PMID:15618518
- Rtn4: (TS27, RNA in situ) PMID:15618518
- Rufy2 (RUN and FYVE domain-containing 2): (TS21, RNA in situ) PMID:16033648
- Runx3: (TS27, RNA in situ) PMID:15618518; (TS21, RNA in situ) PMID:15618518
- Rxra: (TS27, RNA in situ) PMID:15618518; (TS21, RNA in situ) PMID:15618518
- Rxrb: (TS21, RNA in situ) PMID:15618518
- Rxrg: (TS21, RNA in situ) PMID:15618518
- Ryr1: (TS23, RNA in situ) PMID:10788707; (TS21, RNA in situ) PMID:10788707; 1 more
- S1pr1: (TS21, RNA in situ) PMID:12401212
- Safb: (TS21, RNA in situ) PMID:16033648
- Sall2: (TS21, RNA in situ) PMID:15618518
- Sall3: (TS28, RNA in situ) PMID:8798152
- Sap18: (TS21, RNA in situ) PMID:15618518
- Sapcd2: (TS20, RNA in situ) PMID:15567712
- Sart3: (TS21, RNA in situ) PMID:16033648
- Scaf8: (TS21, RNA in situ) PMID:16033648
- Sema5b: (TS23, RNA in situ) PMID:8812066
- Sema6a: (TS23, RNA in situ) PMID:9204478
- Setd1b: (TS21, RNA in situ) PMID:16033648
- Sf1: (TS21, RNA in situ) PMID:15618518; (TS21, RNA in situ) PMID:16033648
- Sf3a1: (TS21, RNA in situ) PMID:16033648
- Sf3a3: (TS21, RNA in situ) PMID:16033648
- Sf3b1: (TS21, RNA in situ) PMID:16033648
- Sf3b3: (TS21, RNA in situ) PMID:16033648
- Sf3b4: (TS21, RNA in situ) PMID:16033648; (TS23, RNA in situ) PMID:31900962
- Sf3b6: (TS21, RNA in situ) PMID:16033648
- Sfpq: (TS21, RNA in situ) PMID:16033648
- Shh: (TS20, RNA in situ) PMID:19298856
- Shisa4: (TS22, RNA in situ) PMID:17481602
- Sin3b: (TS21, RNA in situ) PMID:15618518
- Sirt1: (TS22, immunohistochemistry) PMID:18829436; (TS24, immunohistochemistry) PMID:18829436
- Six2: (TS27, RNA in situ) PMID:15618518
- Six5: (TS21, RNA in situ) PMID:15618518
- Six6: (TS21, RNA in situ) PMID:15618518
- Slc1a3: (TS23, RNA in situ) PMID:21267068
- Slc2a4: (TS25, RNA in situ) PMID:10965149
- Slc4a4: (TS23, RNA in situ) PMID:21267068
- Sltm: (TS21, RNA in situ) PMID:16033648
- Smarca4: (TS21, RNA in situ) PMID:7904967; (TS21, RNA in situ) PMID:15618518; 1 more
- Smarcb1: (TS21, RNA in situ) PMID:15618518
- Smarcc1: (TS21, RNA in situ) PMID:15618518
- Smarcd1: (TS21, RNA in situ) PMID:15618518; (TS27, RNA in situ) PMID:15618518
- Smarce1: (TS27, RNA in situ) PMID:15618518; (TS21, RNA in situ) PMID:15618518
- Snai1 (snail family zinc finger 1): (TS27, RNA in situ) PMID:15618518
- Snai2: (TS27, RNA in situ) PMID:15618518
- Snd1: (TS21, RNA in situ) PMID:16033648
- Snrnp200: (TS21, RNA in situ) PMID:16033648
- Snrnp35: (TS21, RNA in situ) PMID:16033648
- Snrnp70 (small nuclear ribonucleoprotein 70 (U1)): (TS21, RNA in situ) PMID:16033648
- Snrpa: (TS21, RNA in situ) PMID:16033648
- Snrpa1: (TS21, RNA in situ) PMID:16033648
- Snrpe: (TS21, RNA in situ) PMID:16033648
- Snrpf: (TS21, RNA in situ) PMID:16033648
- Snrpg: (TS21, RNA in situ) PMID:16033648
- Son: (TS21, RNA in situ) PMID:16033648
- Sorcs1: (TS22, RNA in situ) PMID:24715575
- Sox1: (TS20, knock-in reporter) PMID:12923295
- Sox10: (TS21, RNA in situ) PMID:15618518; (TS27, RNA in situ) PMID:15618518
- Sox14: (TS27, RNA in situ) PMID:15618518; (TS21, RNA in situ) PMID:15618518
- Sox2: (TS28, RNA in situ) PMID:15226823; (TS28, immunohistochemistry) PMID:30626697; 5 more
- Sox21: (TS21, RNA in situ) PMID:15618518; (TS27, RNA in situ) PMID:15618518
- Sox4os: (TS25, RNA in situ) PMID:26802803
- Sox5: (TS21, RNA in situ) PMID:15618518
- Sox8: (TS27, knock-in reporter) PMID:11564878; (TS24, knock-in reporter) PMID:11564878
- Sox9: (TS21, RNA in situ) PMID:15618518; (TS27, RNA in situ) PMID:15618518
- Sp1 (trans-acting transcription factor 1): (TS21, RNA in situ) PMID:15618518
- Sp3: (TS21, RNA in situ) PMID:15618518
- Sp7: (TS27, RNA in situ) PMID:15618518
- Sparc: (TS17, immunohistochemistry) PMID:18366138; (TS19, immunohistochemistry) PMID:18366138
- Spen: (TS21, RNA in situ) PMID:16033648
- Sqstm1: (TS21, RNA in situ) PMID:15618518
- Srebf1: (TS27, RNA in situ) PMID:15618518; (TS21, RNA in situ) PMID:15618518
- Srek1: (TS21, RNA in situ) PMID:16033648
- Srek1ip1: (TS21, RNA in situ) PMID:16033648
- Srrm1 (serine/arginine repetitive matrix 1): (TS21, RNA in situ) PMID:16033648
- Srsf1: (TS21, RNA in situ) PMID:16033648
- Srsf10: (TS21, RNA in situ) PMID:16033648
- Srsf11: (TS21, RNA in situ) PMID:16033648
- Srsf2 (serine and arginine-rich splicing factor 2): (TS21, RNA in situ) PMID:16033648
- Srsf4: (TS21, RNA in situ) PMID:16033648
- Srsf5: (TS21, RNA in situ) PMID:16033648
- Srsf6: (TS21, RNA in situ) PMID:16033648
- Srsf7: (TS21, RNA in situ) PMID:16033648
- Ssb: (TS21, RNA in situ) PMID:16033648
- Stau1 (staufen double-stranded RNA binding protein 1): (TS21, RNA in situ) PMID:16033648
- Stau2: (TS21, RNA in situ) PMID:16033648
- Stk17b: (TS28, RNA in situ) PMID:16517594
- Strbp: (TS21, RNA in situ) PMID:16033648
- Sub1 (SUB1 homolog, transcriptional regulator): (TS21, RNA in situ) PMID:16033648
- Sufu: (TS18, RNA in situ) PMID:10920228
- Supt5: (TS27, RNA in situ) PMID:15618518
- Syncrip: (TS21, RNA in situ) PMID:16033648
- Tacc1: (TS18, immunohistochemistry) PMID:16496324
- Tacc3: (TS21, RNA in situ) PMID:15618518
- Taf1: (TS27, RNA in situ) PMID:15618518; (TS21, RNA in situ) PMID:15618518
- Taf15: (TS21, RNA in situ) PMID:16033648
- Tal2: (TS21, RNA in situ) PMID:15618518
- Tardbp: (TS21, RNA in situ) PMID:16033648; (TS20, knock-in reporter) PMID:20040602
- Tbpl1: (TS21, RNA in situ) PMID:15618518
- Tbx4: (TS27, RNA in situ) PMID:15618518; (TS21, RNA in situ) PMID:15618518
- Tcea1: (TS27, RNA in situ) PMID:15618518
- Tcf12: (TS21, RNA in situ) PMID:15618518; (TS27, RNA in situ) PMID:15618518
- Tcf20: (TS21, RNA in situ) PMID:15618518
- Tcf3: (TS21, RNA in situ) PMID:15618518
- Tcf4: (TS21, RNA in situ) PMID:15618518
- Tcf7l1: (TS21, RNA in situ) PMID:15618518
- Tcf7l2: (TS21, RNA in situ) PMID:15618518
- Tdrd12: (TS21, RNA in situ) PMID:16033648
- Tdrd7: (TS21, RNA in situ) PMID:16033648
- Tdrkh: (TS21, RNA in situ) PMID:16033648
- Tead1: (TS17, RNA in situ) PMID:9671946; (TS17, RNA in situ) PMID:8702974; 5 more
- Tead2: (TS17, RNA in situ) PMID:9671946; (TS17, RNA in situ) PMID:8702974; 6 more
- Tead3: (TS21, RNA in situ) PMID:9671946; (TS21, RNA in situ) PMID:15618518; 2 more
- Tead4: (TS21, RNA in situ) PMID:15618518
- Tfap2c: (TS21, RNA in situ) PMID:15618518
- Tfdp1: (TS20, RNA in situ) PMID:9000141; (TS21, RNA in situ) PMID:9376316; 5 more
- Tfeb: (TS21, RNA in situ) PMID:15618518
- Tfip11: (TS21, RNA in situ) PMID:16033648
- Tgif1: (TS21, RNA in situ) PMID:15618518
- Tgif2: (TS21, RNA in situ) PMID:15618518
- Tgs1: (TS21, RNA in situ) PMID:16033648
- Thra: (TS21, RNA in situ) PMID:15618518
- Thumpd3: (TS21, RNA in situ) PMID:16033648
- Tia1: (TS22, RNA in situ) PMID:8759725; (TS24, RNA in situ) PMID:8759725; 2 more
- Tial1: (TS21, RNA in situ) PMID:16033648
- Timeless (timeless circadian clock 1): (TS22, RNA in situ) PMID:12875843
- Timp3: (TS28, RNA in situ) PMID:15226823
- Tipin: (TS22, RNA in situ) PMID:12875843
- Tjp1: (TS28, immunohistochemistry) PMID:30626697; (TS22, immunohistochemistry) PMID:25788872
- Tle4: (TS20, RNA in situ) PMID:8892234
- Tlr5: (TS21, RNA in situ) PMID:16033648
- Tmsb4x: (TS20, RNA in situ) PMID:7739809
- Tnrc6a: (TS21, RNA in situ) PMID:16033648
- Tnrc6c: (TS21, RNA in situ) PMID:16033648
- Top3a: (TS21, RNA in situ) PMID:16033648
- Tox3: (TS22, immunohistochemistry) PMID:27080130; (TS28, RNA in situ) PMID:27080130; 1 more
- Tpp1: (TS28, RNA in situ) PMID:25303899; (TS26, RNA in situ) PMID:25303899; 2 more
- Tra2a: (TS21, RNA in situ) PMID:16033648
- Tra2b: (TS21, RNA in situ) PMID:16033648
- Trim13: (TS27, RNA in situ) PMID:15618518
- Trim28: (TS27, RNA in situ) PMID:15618518
- Trim35: (TS21, RNA in situ) PMID:15618518
- Trim45: (TS21, RNA in situ) PMID:15618518
- Trim59: (TS21, RNA in situ) PMID:15618518
- Trim62: (TS21, RNA in situ) PMID:15618518
- Trim9: (TS27, RNA in situ) PMID:15618518; (TS21, RNA in situ) PMID:15618518
- Trmt1l: (TS24, knock-in reporter) PMID:17198746
- Trnau1ap: (TS21, RNA in situ) PMID:16033648
- Trp53: (TS24, RNA in situ) PMID:1821855; (TS21, RNA in situ) PMID:15618518
- Tsc22d4: (TS21, RNA in situ) PMID:15618518
- Tspan5: (TS27, RNA in situ) PMID:11472858
- Tspyl2 (TSPY-like 2): (TS17, immunohistochemistry) PMID:16374801
- Ttc3 (tetratricopeptide repeat domain 3): (TS22, RNA in situ) PMID:10473140; (TS21, RNA in situ) PMID:10473140; 2 more
- Ttyh1: (TS28, RNA in situ) PMID:15226823
- Tuba4a: (TS24, RNA in situ) PMID:15226823
- Tubg1: (TS28, immunohistochemistry) PMID:30626697
- Tut1: (TS21, RNA in situ) PMID:16033648
- U2af1: (TS21, RNA in situ) PMID:16033648
- U2af2: (TS21, RNA in situ) PMID:16033648
- U2surp: (TS21, RNA in situ) PMID:16033648
- Uhrf1: (TS27, RNA in situ) PMID:15618518; (TS21, RNA in situ) PMID:15618518
- Uhrf2: (TS21, RNA in situ) PMID:15618518
- Usf1: (TS21, RNA in situ) PMID:15618518; (TS27, RNA in situ) PMID:15618518
- Vangl2: (TS25, RNA in situ) PMID:16487141; (TS20, RNA in situ) PMID:16487141; 1 more
- Vegfa: (TS22, RNA in situ) PMID:7647376; (TS25, RNA in situ) PMID:8573716; 1 more
- Veph1: (TS22, RNA in situ) PMID:15388229
- Vmn1r26: (TS21, RNA in situ) PMID:16033648
- Vps26b (VPS26 retromer complex component B): (TS21, RNA in situ) PMID:15618518
- Vps72 (vacuolar protein sorting 72): (TS27, RNA in situ) PMID:15618518
- Wnk1: (TS17, RNA in situ) PMID:23451271; (TS20, RNA in situ) PMID:23451271
- Wnk2: (TS22, RNA in situ) PMID:21733846; (TS23, RNA in situ) PMID:21733846
- Yap1: (TS19, RNA in situ) PMID:14736747
- Zbtb18: (TS21, RNA in situ) PMID:15618518; (TS27, RNA in situ) PMID:15618518
- Zbtb20: (TS21, RNA in situ) PMID:15618518
- Zcchc10: (TS21, RNA in situ) PMID:16033648
- Zcchc12: (TS21, RNA in situ) PMID:16033648
- Zcchc13 (zinc finger, CCHC domain containing 13): (TS21, RNA in situ) PMID:16033648
- Zcchc14: (TS21, RNA in situ) PMID:15618518
- Zcchc17: (TS21, RNA in situ) PMID:16033648
- Zcchc18: (TS21, RNA in situ) PMID:16033648
- Zcchc4: (TS21, RNA in situ) PMID:16033648
- Zcchc7: (TS21, RNA in situ) PMID:16033648
- Zcrb1 (zinc finger CCHC-type and RNA binding motif 1): (TS21, RNA in situ) PMID:16033648
- Zdhhc2: (TS21, RNA in situ) PMID:15618518
- Zeb2: (TS17, RNA in situ) PMID:16957952
- Zfhx3: (TS21, RNA in situ) PMID:15618518
- Zfhx4: (TS21, RNA in situ) PMID:15618518
- Zfp207: (TS21, RNA in situ) PMID:15618518
- Zfp24: (TS23, RNA in situ) PMID:19544452; (TS21, RNA in situ) PMID:19544452; 1 more
- Zfp326: (TS21, RNA in situ) PMID:15618518
- Zfp358: (TS21, RNA in situ) PMID:15618518
- Zfp385a: (TS21, RNA in situ) PMID:15618518
- Zfp39: (TS21, RNA in situ) PMID:15618518
- Zfp398: (TS21, RNA in situ) PMID:15618518
- Zfp524: (TS21, RNA in situ) PMID:15618518
- Zfp553: (TS21, RNA in situ) PMID:15618518
- Zfp60 (zinc finger protein 60): (TS21, RNA in situ) PMID:15618518
- Zfp638: (TS21, RNA in situ) PMID:15618518; (TS21, RNA in situ) PMID:16033648
- Zfp668: (TS27, RNA in situ) PMID:15618518
- Zfp777: (TS27, RNA in situ) PMID:15618518
- Zfp821: (TS21, RNA in situ) PMID:15618518
- Zfp862-ps: (TS27, RNA in situ) PMID:15618518
- Zic3: (TS21, RNA in situ) PMID:15618518
- Zic4: (TS21, RNA in situ) PMID:15618518
- Zic5 (zinc finger protein of the cerebellum 5): (TS21, RNA in situ) PMID:15618518
- Zik1: (TS21, RNA in situ) PMID:15618518
- Zkscan3: (TS21, RNA in situ) PMID:15618518
- Zmiz2: (TS21, RNA in situ) PMID:15618518
- Zrsr2: (TS21, RNA in situ) PMID:16033648
- Zrsr2-ps1: (TS21, RNA in situ) PMID:16033648
- Zyx: (TS21, RNA in situ) PMID:15618518

Identifier: EMAPA:32679
Parent terms: is a ventricular layer; part of brain
Child terms with annotated genes: midbrain ventricular layer (845); hindbrain ventricular layer (699); forebrain ventricular layer (3219)
